Transcription factor: YBX3 (Y-box binding protein 3)
Species: Homo sapiens
Database: TransmiR v3, ChIP-seq

Level 1: binding at a predicted promoter (3):
hsa-mir-12136, hsa-mir-6883, hsa-mir-8089

Level 2: binding at a promoter supported by high-throughput data (9):
hsa-mir-6884, hsa-mir-3192, hsa-mir-638, hsa-mir-3162, hsa-mir-4748, hsa-mir-6877, hsa-mir-4723, hsa-mir-6793, hsa-mir-3940
